Relations of Homo sapiens CALR3 in curated interaction databases, through Pathway Commons

CALR3 interacts with ABHD12 (BioGRID) [PMID 34079125]; ADGRV1 (IntAct/BioGRID) [PMID 26186194, 28514442, 33961781]; ASPH (BioGRID) [PMID 34079125]; ATAD3A (BioGRID) [PMID 31056421]; ATP5PO (BioGRID) [PMID 34079125]; B3GLCT (BioGRID) [PMID 34079125]; B4GALT3 (BioGRID) [PMID 34079125]; BCAP31 (BioGRID) [PMID 31056421, 34079125]; BIRC6 (BioGRID) [PMID 34079125]; BMP4 (BioGRID) [PMID 33961781]; BRI3BP (BioGRID) [PMID 31056421, 34079125]; CALR (BioGRID) [PMID 31056421, 34079125]; CALU (BioGRID) [PMID 31056421, 34079125]; CANX (BioGRID) [PMID 31056421, 34079125]; CCDC134 (BioGRID) [PMID 34079125]; CCDC47 (BioGRID) [PMID 34079125]; CHID1 (BioGRID) [PMID 34079125]; CKAP4 (BioGRID) [PMID 31056421, 34079125]; CLCC1 (BioGRID) [PMID 34079125]; CLN5 (IntAct/BioGRID) [PMID 26186194, 28514442]; CLPTM1L (BioGRID) [PMID 34079125]; CNPY2 (BioGRID) [PMID 34079125]; CNPY3 (BioGRID) [PMID 34079125]; COLGALT1 (BioGRID) [PMID 31056421, 34079125]; CTSA (BioGRID) [PMID 34079125].
CALR3 interacts with DDOST (BioGRID) [PMID 31056421, 34079125]; DNAJB11 (BioGRID) [PMID 34079125]; DNAJB12 (BioGRID) [PMID 34079125]; DNAJC10 (BioGRID) [PMID 34079125]; DNAJC3 (BioGRID) [PMID 34079125]; EMC1 (BioGRID) [PMID 31056421, 34079125]; ENPP1 (BioGRID) [PMID 34079125]; ERAP2 (BioGRID) [PMID 34079125]; ERGIC3 (BioGRID) [PMID 34079125]; ERO1A (BioGRID) [PMID 31056421, 34079125]; ERO1B (BioGRID) [PMID 34079125]; ERP29 (BioGRID) [PMID 31056421, 34079125]; ERP44 (BioGRID) [PMID 34079125]; FAM217B (IntAct/BioGRID) [PMID 26186194, 28514442, 33961781]; FAT1 (BioGRID) [PMID 26186194]; FKBP10 (BioGRID) [PMID 31056421, 34079125]; FOXRED2 (BioGRID) [PMID 34079125]; FREM2 (BioGRID) [PMID 26186194]; GANAB (BioGRID) [PMID 31056421, 34079125]; GRAMD1A (BioGRID) [PMID 34079125]; GXYLT1 (BioGRID) [PMID 34079125]; HLA-A (BioGRID) [PMID 34079125]; HLA-C (BioGRID) [PMID 34079125]; HSD17B12 (BioGRID) [PMID 31056421]; HSP90B1 (BioGRID) [PMID 31056421, 34079125].
CALR3 interacts with HSPA5 (BioGRID) [PMID 31056421, 34079125]; HYOU1 (BioGRID) [PMID 31056421, 34079125]; IKBIP (BioGRID) [PMID 31056421, 34079125]; ITGA8 (IntAct/BioGRID) [PMID 26186194, 28514442]; ITGB1 (BioGRID) [PMID 34079125]; LAMB1 (BioGRID) [PMID 34079125]; LAMC1 (BioGRID) [PMID 34079125]; LGALS3BP (BioGRID) [PMID 34079125]; LMAN1 (BioGRID) [PMID 31056421, 34079125]; LRPAP1 (BioGRID) [PMID 31056421, 34079125]; MAEA (BioGRID) [PMID 33961781]; MAGT1 (BioGRID) [PMID 31056421, 34079125]; MDC1 (BioGRID) [PMID 33961781]; MESD (BioGRID) [PMID 34079125]; MIA3 (BioGRID) [PMID 34079125]; MINPP1 (BioGRID) [PMID 34079125]; MLEC (BioGRID) [PMID 34079125]; MOGS (BioGRID) [PMID 31056421, 34079125]; MYDGF (BioGRID) [PMID 34079125]; NCLN (BioGRID) [PMID 31056421, 34079125]; NENF (BioGRID) [PMID 34079125]; NMU (BioGRID) [PMID 33961781]; NOMO1 (BioGRID) [PMID 33961781, 34079125]; NUCB1 (BioGRID) [PMID 34079125]; NUCB2 (BioGRID) [PMID 31056421, 34079125].
CALR3 interacts with NUP210 (BioGRID) [PMID 31056421, 34079125]; OS9 (BioGRID) [PMID 26186194, 31056421, 34079125]; P3H1 (BioGRID) [PMID 34079125]; P4HA1 (BioGRID) [PMID 31056421, 34079125]; P4HA2 (BioGRID) [PMID 34079125]; P4HB (BioGRID) [PMID 31056421, 34079125]; PCYOX1 (BioGRID) [PMID 34079125]; PDIA3 (BioGRID) [PMID 31056421, 34079125]; PDIA4 (BioGRID) [PMID 31056421, 34079125]; PDIA5 (BioGRID) [PMID 34079125]; PDIA6 (BioGRID) [PMID 31056421, 34079125]; PIGK (BioGRID) [PMID 34079125]; PIGS (BioGRID) [PMID 34079125]; PLBD2 (BioGRID) [PMID 34079125]; PLOD1 (BioGRID) [PMID 34079125]; PLOD2 (BioGRID) [PMID 34079125]; PLOD3 (BioGRID) [PMID 34079125]; PNPT1 (BioGRID) [PMID 33961781]; POGLUT1 (BioGRID) [PMID 34079125]; POGLUT2 (BioGRID) [PMID 34079125]; POGLUT3 (BioGRID) [PMID 31056421, 34079125]; PPIB (BioGRID) [PMID 31056421, 34079125]; PPIC (BioGRID) [PMID 34079125]; PRDX4 (BioGRID) [PMID 31056421]; PRKCSH (BioGRID) [PMID 31056421, 34079125].
CALR3 interacts with PTPN1 (BioGRID) [PMID 33961781]; QSOX2 (BioGRID) [PMID 34079125]; RAB6B (BioGRID) [PMID 33961781]; RCN1 (BioGRID) [PMID 31056421, 34079125]; RCN2 (BioGRID) [PMID 31056421, 34079125]; RPN1 (BioGRID) [PMID 31056421, 34079125]; SDF2 (BioGRID) [PMID 34079125]; SDF2L1 (BioGRID) [PMID 31056421, 34079125]; SDF4 (BioGRID) [PMID 31056421, 34079125]; SEC61B (BioGRID) [PMID 34079125]; SEC63 (BioGRID) [PMID 34079125]; SEL1L (BioGRID) [PMID 31056421, 34079125]; SELENOF (BioGRID) [PMID 34079125]; SERPINH1 (BioGRID) [PMID 31056421, 34079125]; SIL1 (BioGRID) [PMID 34079125]; SLC25A13 (BioGRID) [PMID 31056421]; SPCS3 (BioGRID) [PMID 31056421]; SRRM2 (BioGRID) [PMID 16159877]; STIM1 (BioGRID) [PMID 34079125]; STT3B (BioGRID) [PMID 31056421, 34079125]; SUMF2 (BioGRID) [PMID 34079125]; SUN1 (BioGRID) [PMID 34079125]; TMED10 (BioGRID) [PMID 31056421, 34079125]; TMED2 (BioGRID) [PMID 31056421, 34079125]; TMEM132A (IntAct/BioGRID) [PMID 26186194, 28514442, 33961781].
CALR3 interacts with TMTC3 (BioGRID) [PMID 31056421, 34079125]; TMX1 (BioGRID) [PMID 31056421, 34079125]; TOR1A (BioGRID) [PMID 34079125]; TOR1AIP1 (BioGRID) [PMID 34079125]; TOR1AIP2 (BioGRID) [PMID 34079125]; TTC13 (BioGRID) [PMID 34079125]; TTC17 (BioGRID) [PMID 34079125]; TXNDC16 (IntAct/BioGRID) [PMID 28514442, 34079125]; TXNDC5 (BioGRID) [PMID 31056421, 34079125]; UBR5 (IntAct/BioGRID) [PMID 26186194, 28514442, 33961781]; UGGT1 (BioGRID) [PMID 31056421, 34079125]; UGGT2 (BioGRID) [PMID 31056421, 34079125]; UQCRC2 (BioGRID) [PMID 31056421]; ZGPAT (BioGRID) [PMID 33961781].